bifonazole
Homo sapiens, DrugCentral

Targets (4):
- CYP17A1 (cytochrome P450 family 17 subfamily A member 1): pKi 7.25; enzyme
- CYP3A4 (cytochrome P450 family 3 subfamily A member 4): pIC50 6.1; enzyme
- CYP51A1 (cytochrome P450 family 51 subfamily A member 1): pIC50 6.47; enzyme
- IDO1 (indoleamine 2,3-dioxygenase 1): pIC50 4.64; enzyme
